# hlh-25 (Helix-loop-helix protein 25) (part 2 of 2)

Organism: Caenorhabditis elegans
Source: TF2DNA, genes with a predicted binding site upstream

Predicted targets, continued:
mdt-1.2, mdt-21, mdt-29, mec-18, mec-2, mec-3, mecr-1, mecr-2, meg-2, mei-2, mekk-3, mel-11, mel-46, melo-2, melo-3, memb-1, memi-3, memo-1, men-1, mep-1, mes-1, metl-1, metl-2, mex-1, mex-3,
mff-1, mfsd-11, mfsd-6, mfsd-8.5, mgl-1, mgl-2, mgl-3, mgrn-1, mics-1, mif-4, mig-14, mig-21, mig-22, mig-23, mig-32, mina-1, mip-1, misc-1, mkk-4, mks-6, mlc-5, mlk-1, mls-1, mlt-7, mltn-11,
mltn-2, mltn-3, mltn-7, mma-1, mml-1, mnm-2, mnr-1, mob-1, mob-3, mob-4, moc-2, mocs-1, mod-1, moe-3, mom-4, mop-25.2, mop-25.3, mpc-1, mpk-2, mps-1, mps-2, mps-3, mpst-2, mpst-4, mpz-3,
mpz-5, mre-11, mrp-5, mrpl-11, mrpl-13, mrpl-19, mrpl-28, mrpl-36, mrpl-38, mrpl-39, mrpl-44, mrpl-45, mrpl-48, mrpl-51, mrps-11, mrps-12, mrps-14, mrps-18A, mrps-31, mrps-34, mrps-35, mrt-2, msd-4, msi-1, msp-142,
msp-31, msp-45, msp-51, msp-53, msp-56, msp-59, msp-63, msp-64, msp-74, msp-78, msrp-1, msrp-3, msrp-4, msrp-5, msrp-6, msrp-7, mtcl-1, mtcu-1, mter-4, mth-2, mtl-1, mul-1, mup-2, mup-4, mvb-12,
mxl-3, mxt-1, myo-1, myo-3, myo-5, myrf-1, myrf-2, nab-1, nabp-1, nac-3, nadk-1, nadk-2, nape-1, nape-2, nars-2, nas-10, nas-18, nas-23, nas-27, nas-29, nas-30, nas-32, nas-37, nas-39, natc-3,
nbet-1, ncbp-1, nck-1, ncl-1, ncr-1, ncr-2, ncs-7, ncx-4, ncx-5, ndnf-1, ndrr-1, ndrr-2, ndua-8, ndub-7, nduf-2.2, ndx-1, ndx-6, ndx-8, nefr-1, nep-10, nep-16, nep-17, nep-22, nep-24, nep-26,
nep-3, nep-5, nep-8, nep-9, nepr-1, nex-2, nfi-1, nfyb-1, ngat-1, ngn-1, ngp-1, nhl-2, nhr-100, nhr-107, nhr-120, nhr-122, nhr-133, nhr-135, nhr-148, nhr-152, nhr-16, nhr-17, nhr-172, nhr-175, nhr-18,
nhr-180, nhr-182, nhr-186, nhr-19, nhr-193, nhr-199, nhr-201, nhr-202, nhr-203, nhr-204, nhr-214, nhr-219, nhr-229, nhr-23, nhr-230, nhr-232, nhr-249, nhr-25, nhr-250, nhr-251, nhr-256, nhr-260, nhr-265, nhr-266, nhr-27,
nhr-270, nhr-275, nhr-285, nhr-287, nhr-4, nhr-44, nhr-45, nhr-60, nhr-62, nhr-63, nhr-65, nhr-76, nhr-87, nhr-90, nhr-94, nhr-96, nhx-5, nhx-8, nid-1, nipa-1, nipi-3, nkcc-1, nlp-10, nlp-101, nlp-11,
nlp-16, nlp-22, nlp-34, nlp-35, nlp-45, nlp-5, nlp-50, nlp-55, nlp-60, nlp-68, nlp-69, nlp-70, nlp-76, nlp-82, nlp-9, nlt-1, nmad-1, nmat-1, nmrk-1, nmt-1, nmur-1, nmur-3, nmy-1, nnt-1, nobh-1,
nol-10, nol-16, nol-53, nol-9, nos-2, npax-1, npax-4, nphp-1, nphp-2, npl-4.1, npl-4.2, npp-1, npp-14, npp-15, npp-19, npp-24, npp-27, npp-4, npp-6, npp-9, npr-15, npr-16, npr-17, npr-18, npr-25,
npr-27, npr-35, npr-39, npr-9, nrde-2, nrfl-1, nrps-1, nrsn-1, nrx-1, nsf-1, nspa-2, nspa-4, nspa-5, nspa-6, nspa-7, nspa-9, nspb-11, nspb-12, nspd-10, nspd-2, nspd-5, nspe-2, nspe-5, nspe-7, nspe-8,
nspg-14, nspg-9, nsph-3.2, nsph-4.1, nsph-4.2, nsph-4.3, nssp-1, nssp-2, nssp-25, nssp-28, nssp-29, nssp-3, nssp-35, nssp-37, nssp-43, nssp-46, nssp-51, nssp-56, nssp-59, nssp-61, nssp-63, nssp-70, nssp-72, nssp-78, nssp-86,
nssp-90, nst-1, nstp-4, nstp-5, nsun-5, ntc-1, nte-1, nth-1, ntl-2.2, ntl-9, nuaf-5, nuaf-6, nucl-1, nud-2, nuo-3, nurf-1, nxf-2, oac-15, oac-19, oac-27, oac-3, oac-34, oac-39, oac-45, oac-48,
oac-5, oac-50, oat-1, oatr-1, obr-4, ocam-1, octr-1, odc-1, odd-2, odr-2, odr-4, odr-7, oef-1, ogdh-1, oig-1, oig-2, oma-1, ops-1, orai-1, orc-5, osm-1, osm-12, osm-3, osm-6, osm-8,
osm-9, osp-1, osta-2, ostb-1, ostd-1, otpl-5, otpl-6, oxa-1, pab-1, pabp-2, pac-1, pacl-1, pag-3, pah-1, pak-2, pal-1, pals-1, pals-10, pals-2, pals-22, pals-30, pals-5, pals-8, pals-9, panl-2,
paqr-1, par-3, pas-7, pat-12, pax-1, pax-3, pbs-1, pbs-5, pcbd-1, pcca-1, pcdr-1, pck-3, pcmd-1, pcp-1, pcyt-1, pcyt-2.1, PDB1.1, pdcd-2, pde-12, pde-2, pde-4, pdha-1, pdi-1, pdi-3, pdr-1,
peb-1, pei-2, pek-1, pepm-1, pept-2, perm-1, perm-2, perm-4, pes-1, pfd-4, pfk-1.1, pfn-2, pgam-5, pgap-1, pghm-1, pgl-2, pgl-3, pgm-2, pgp-5, pgs-1, pha-4, phac-1, phat-2, phat-7, phf-32,
phkb-1, pho-13, phy-3, pid-1, pid-4, pid-5, pifk-1B, piga-1, pigm-1, pigo-1, piit-1, pir-1, pir-2, pitr-5, plc-1, plc-2, plk-1, plk-2, plk-3, pmlr-1, pmpl-1, pms-2, pnc-1, pnk-1, pnp-1,
pnpt-1, pole-1, pole-4, polg-1, poml-3, poml-4, popl-4, pot-1, pph-4.1, ppk-1, ppm-1.A, ppm-1.H, ppm-2, ppt-1, pqn-11, pqn-16, pqn-2, pqn-20, pqn-25, pqn-26, pqn-36, pqn-42, pqn-48, pqn-51, pqn-54,
pqn-57, pqn-62, pqn-63, pqn-65, pqn-72, pqn-74, pqn-88, pqn-91, prcc-1, prdm-14, prdx-3, prel-3, prg-2, prhg-1, pri-2, prk-1, prk-2, prmt-1, prmt-4, pro-1, prp-31, prp-39, prx-13, prx-19, prx-3,
psa-3, psd-1, psf-2, psme-4, ptb-1, ptp-1, ptp-3, ptp-5.2, ptpn-22, ptps-1, ptr-11, ptr-12, ptr-15, ptr-17, ptr-19, ptr-21, ptr-3, ptr-4, ptr-5, ptr-6, ptrg-1, ptrn-1, pudl-1, pudl-2, puf-12,
puf-7, puf-8, puf-9, pugs-4, pugs-5, pup-2, pxl-1, pygo-1, pzls-1, qdpr-1, qns-1, R01B10.2, R01H2.1, R01H2.2, R02C2.7, R02D5.3, R02D5.6, R02F2.1, R02F2.8, R03A10.5, R03H10.5, R04A9.9, R04B3.2, R04B5.11, R04B5.5,
R04B5.6, R04E5.7, R04F11.2, R05A10.7, R05D3.3, R05D3.6, R05D7.2, R05D7.3, R05D8.11, R05G6.11, R05G6.9, R05G9.1, R05G9.3, R05G9.5, R05H10.7, R06A10.5, R06B10.2, R06B10.7, R06C1.4, R06F6.8, R07B7.2, R07B7.9, R07C12.4, R07C3.3, R07E3.4,
R07E5.15, R07E5.17, R08B4.3, R08D7.7, R08E5.1, R08F11.1, R08F11.4, R08H2.10, R09A8.1, R09E10.13, R09E10.6, R09F10.8, R102.11, R102.4, R102.6, R107.5, R107.9, R10D12.1, R10E12.2, R10E4.1, R10E4.7, R10E9.3, R119.1, R119.3, R11A5.3,
R11G1.7, R12B2.8, R12C12.4, R12C12.5, R12C12.8, R12G8.1, R13A1.1, R13A5.11, R13A5.7, R13D11.4, R144.11, R148.3, R151.8, R160.10, R160.4, R160.6, R186.8, R31.2, R53.8, R74.8, rab-21, rab-5, rabi-1, rac-2, rad-50,
rad-51, rad-54.B, rad-54.L2, ram-2, ran-1, rap-3, rars-2, rbbp-5, rbc-2, rbd-1, rbm-12, rbm-39, rbm-5, rbmx-2, rbx-1, rbx-2, rde-11, ref-2, ret-1, rev-1, rev-3, rexd-1, rfgp-1, rfip-1, rft-1,
rga-1, rga-3, rga-4, rga-5, rgef-1, rgr-1, rgs-10, rgs-4, rgs-7, rgs-8.1, rgs-8.2, rhgf-1, rho-1, rib-2, ribo-1, ric-19, ric-7, ric-8, rict-1, rike-1, riok-1, riok-3, rips-1, rmd-2, rmd-5,
rme-2, rme-4, rml-1, rml-5, rnh-1.0, rnh-1.3, rnp-1, rnp-2, rnp-4, rnp-8, rol-8, rom-4, rom-5, rpa-3, rpa-4, rpac-19, rpb-10, rpc-1, rpc-11, rpc-25, rpia-1, rpl-11.1, rpl-12, rpl-14, rpl-22,
rpl-23, rpl-24, rpl-28, rpl-3, rpl-31, rpl-34, rpl-35A, rpl-6, rpl-7, rplp-0, rpn-10, rpn-11, rpn-13, rpn-2, rpn-7, rpn-9, rps-10, rps-17, rps-19, rps-25, rps-3A, rrf-2, rrp-8, rsa-2, rsd-6,
rsef-1, rskn-1, rsks-1, rsp-2, rsp-4, rsr-2, rsu-1, rsy-1, rtkn-1, sad-1, saeg-1, sam-4, sams-5, saps-1, sar-1, sars-1, sas-5, sax-1, sbp-1, sca-1, scav-4, scc-2, scd-1, scl-13, scl-2,
scl-23, scl-24, scl-25, scl-8, scly-1, scpl-1, scpr-1, scrm-3, scrm-6, scrm-7, scrm-8, sde-2, sdhb-1, sds-22, sdz-14, sdz-15, sdz-16, sdz-2, sdz-26, sdz-27, sdz-28, sdz-35, sdz-5, sec-11, sec-12,
sec-15, sec-20, sec-23, sec-3, sec-5, sec-61.A, sec-61.B, secs-1, sel-1, sel-5, sel-7, selt-1.2, sem-2, sep-1, sepa-1, ser-5, ser-6, serp-1.1, serp-1.2, set-10, set-18, set-19, set-2, set-31, set-32,
set-33, set-5, set-9, sex-1, sft-4, sftb-6, sftd-3, sfxn-1.4, sfxn-2, sgca-1, sgn-1, shk-1, shl-1, shn-1, shq-1, siah-1, sinh-1, sir-2.3, ska-1, ska-3, skih-2, sknr-1, skpt-1, skr-13, skr-16,
slc-17.2, slc-17.5, slc-17.8, slc-17.9, slc-25A29, slc-25A32, slc-28.1, slc-30A5, slc-30A9, slc-36.2, slc-5A12, slc-9B.1, slc-9B.2, slcr-46.1, sld-2, sld-5, slo-1, slr-2, slt-1, sluh-7, sma-1, sma-10, smc-4, smcr-8, smd-1,
smg-1, smg-2, smg-7, smg-9, smgl-1, smn-1, smoc-1, smrd-1, sms-5, smu-2, snb-1, snb-2, snb-6, snet-1, snf-11, snf-3, snf-6, snf-8, snfc-5, snn-1, snpc-3.1, snpc-4, snpn-1, snr-4, snrp-40.2,
snt-2, snt-7, snx-1, snx-14, snx-17, snx-3, soc-3, sod-2, sodh-2, sol-2, sorf-1, sosi-1, sox-2, spc-2, spd-2, spd-5, spds-1, spe-11, spe-15, spe-18, spe-27, spe-36, spe-44, spe-45, spe-49,
spe-5, spe-58, spg-7, spgt-1, spi-1, spig-11, spig-18, spig-3, spig-5, spig-7, spig-9, spin-1, spin-3, spl-1, spot-1, spp-1, spp-14, spp-17, spp-18, spp-23, spp-30, spp-4, spp-5, spp-8, spr-3,
spr-5, sprp-4, sprr-2, spsb-1, spt-5, sptl-1, sptl-2, sql-1, sqrd-1, sqst-3, sqst-4, sqt-1, sqv-1, sqv-5, sqv-8, sra-12, sra-13, sra-14, sra-25, sra-30, sra-33, sra-7, srab-13, srab-14, srab-24,
srab-4, srb-11, srb-15, srb-16, srb-17, srb-19, srb-3, srb-7, srbc-12, srbc-14, srbc-15, srbc-16, srbc-17, srbc-23, srbc-24, srbc-26, srbc-27, srbc-3, srbc-32, srbc-36, srbc-50, srbc-55, srbc-59, srbc-61, srbc-62,
srbc-71, srbc-75, srbc-79, src-1, srd-1, srd-10, srd-16, srd-17, srd-19, srd-2, srd-21, srd-32, srd-33, srd-35, srd-39, srd-4, srd-44, srd-5, srd-69, srd-70, srd-71, srd-72, srd-9, srdf-3, srdh-1,
sre-16, sre-23, sre-26, sre-3, sre-31, sre-32, sre-39, sre-42, sre-45, sre-48, sre-55, sre-56, sre-8, srg-13, srg-14, srg-19, srg-27, srg-28, srg-3, srg-38, srg-41, srg-44, srg-58, srg-59, srg-64,
srg-66, srg-68, srg-69, srg-7, srg-8, srh-100, srh-109, srh-112, srh-118, srh-122, srh-125, srh-134, srh-136, srh-137, srh-138, srh-154, srh-159, srh-170, srh-173, srh-179, srh-185, srh-193, srh-195, srh-2, srh-200,
srh-206, srh-207, srh-208, srh-212, srh-213, srh-215, srh-218, srh-220, srh-222, srh-223, srh-233, srh-237, srh-243, srh-245, srh-246, srh-248, srh-255, srh-257, srh-261, srh-264, srh-265, srh-269, srh-270, srh-283, srh-284,
srh-288, srh-289, srh-290, srh-291, srh-293, srh-4, srh-40, srh-42, srh-46, srh-48, srh-52, srh-55, srh-69, srh-7, srh-72, srh-79, srh-83, srh-92, srh-98, sri-12, sri-2, sri-31, sri-33, sri-34, sri-40,
sri-47, sri-48, sri-5, sri-60, sri-65, sri-69, sri-74, srj-13, srj-14, srj-21, srj-22, srj-25, srj-29, srj-40, srj-7, srlf-29, srlf-3, srm-1, srp-1, srp-5, srpa-72, srsx-11, srsx-17, srsx-25, srsx-27,
srsx-36, srsx-37, srsx-40, srsx-5, srt-1, srt-11, srt-12, srt-13, srt-14, srt-18, srt-2, srt-23, srt-24, srt-27, srt-3, srt-30, srt-40, srt-45, srt-56, srt-59, srt-69, srt-70, srt-71, srt-72, sru-13,
sru-2, sru-39, sru-45, sru-6, srv-15, srv-2, srv-22, srv-25, srv-29, srv-32, srv-34, srv-4, srv-5, srv-6, srv-7, srv-8, srv-9, srw-10, srw-103, srw-111, srw-139, srw-32, srw-33, srw-35, srw-44,
srw-59, srw-60, srw-66, srw-67, srw-71, srw-72, srw-76, srw-8, srw-82, srw-83, srw-94, srw-95, srw-96, srw-99, srx-115, srx-116, srx-117, srx-12, srx-13, srx-33, srx-36, srx-42, srx-47, srx-48, srx-5,
srx-54, srx-58, srx-6, srx-66, srx-67, srx-73, srx-74, srx-76, srx-80, srx-84, srx-86, srx-97, srxa-10, srxa-13, srxa-16, srz-1, srz-10, srz-101, srz-11, srz-16, srz-18, srz-24, srz-29, srz-38, srz-5,
srz-56, srz-74, srz-82, srz-85, srz-91, srz-96, ssl-1, ssp-10, ssp-32, ssp-34, ssp-36, ssq-1, ssq-3, ssu-2, sth-1, stha-3, stip-1, sto-2, sto-6, str-112, str-114, str-12, str-125, str-13, str-143,
str-144, str-145, str-161, str-162, str-165, str-170, str-173, str-178, str-181, str-183, str-188, str-196, str-220, str-226, str-229, str-231, str-232, str-238, str-247, str-248, str-25, str-253, str-254, str-258, str-263,
str-264, str-3, str-33, str-40, str-41, str-46, str-55, str-56, str-57, str-60, str-63, str-64, str-66, str-7, str-74, str-89, str-9, strd-1, strt-10, subs-4, suca-1, sucl-1, sue-1, suf-1, sulp-1,
sumv-1, sumv-2, suox-1, sup-10, sup-26, sur-2, sur-6, svct-1, swah-1, swan-2, swd-2.1, swm-1, sws-1, swsn-3, swt-4, swt-7, syd-1, syd-9, syf-1, syg-1, sygl-1, sym-4, syp-2, syp-6, sys-1,
sysm-1, syx-18, syx-5, szy-2, T01B7.13, T01B7.5, T01C3.2, T01C3.3, T01E8.1, T01G5.6, T01G6.10, T01H3.3, T02C5.1, T02D1.8, T02E1.6, T02E1.7, T02G5.4, T02G6.11, T02G6.2, T02G6.4, T02H6.10, T02H6.11, T02H6.3, T02H6.8, T02H6.9,
T03D3.5, T03F1.12, T03F1.6, T03F6.9, T03G11.9, T03G6.1, T03G6.3, T04A11.1, T04A11.4, T04A6.3, T04A6.5, T04A8.7, T04B8.1, T04B8.5, T04D3.5, T04F3.1, T04F3.3, T04F8.3, T04G9.6, T05A12.3, T05A12.4, T05A7.6, T05B4.12, T05B4.8, T05B9.1,
T05B9.2, T05C1.1, T05C1.2, T05C3.6, T05E12.9, T05F1.2, T05F1.4, T05H4.11, T06A10.106, T06A10.2, T06A4.1, T06C12.14, T06D8.10, T06E4.5, T06G6.3, T06G6.4, T07A9.15, T07D1.5, T07D10.1, T07D3.6, T07D3.9, T07D4.5, T07E3.3, T07F12.2, T07F8.1,
T07F8.4, T07H3.10, T07H6.4, T08A9.13, T08B1.4, T08B6.4, T08B6.9, T08D10.3, T08D10.5, T08D2.5, T08E11.1, T08E11.8, T08G5.9, T09A5.14, T09A5.15, T09B4.3, T09B4.5, T09B4.7, T09B9.4, T09F5.1, T09F5.2, T10B10.4, T10B11.5, T10B5.2, T10B5.4,
T10B5.8, T10C6.10, T10C6.16, T10C6.6, T10E9.2, T10F2.5, T10G3.1, T10G3.8, T10H4.13, T11F8.1, T11F9.13, T11F9.7, T11G6.5, T11G6.7, T12A7.9, T12G3.6, T13F2.4, T13G4.1, T13H5.1, T13H5.8, T14A8.2, T14B1.1, T14G10.8, T14G12.11, T14G8.2,
T15B7.14, T15D6.8, T16A9.3, T16D1.1, T16G1.18, T16G12.4, T16G12.6, T16H12.1, T16H12.13, T16H12.2, T16H12.3, T17A3.12, T17H7.7, T18D3.1, T19A5.3, T19A6.1, T19C3.4, T19C3.5, T19C4.5, T19D12.5, T19D7.5, T20B6.1, T20D4.15, T20D4.16, T20D4.19,
T20D4.8, T20D4.9, T20F5.4, T20F5.6, T20F5.7, T20F7.3, T20F7.5, T21B4.15, T21B6.3, T21C12.4, T21C12.8, T21E8.6, T21H3.1, T22B11.3, T22B2.5, T22B3.3, T22C1.11, T22C8.6, T22D1.18, T22D1.5, T22D1.8, T22F3.10, T22F3.12, T22F3.2, T22F3.8,
T23B3.2, T23B3.6, T23B5.3, T23F6.3, T23G5.2, T23H2.3, T24A6.2, T24B8.3, T24C12.4, T24C2.3, T24C4.5, T24D5.1, T24D5.3, T24D8.6, T24E12.11, T24E12.12, T24F1.4, T24H7.2, T25B2.2, T25B2.4, T25B6.4, T25B6.5, T25B9.11, T25B9.3, T25B9.4,
T25B9.6, T25D1.2, T25D3.4, T25F10.4, T26C11.4, T26C12.1, T26C12.2, T26C5.3, T26E3.5, T26E3.6, T26E3.7, T26G10.4, T26H5.4, T27A1.1, T27A1.3, T27A8.4, T27E7.1, T27E7.4, T27F6.6, T27F7.12, T28A11.16, T28A11.17, T28A11.2, T28A11.5, T28D9.4,
T28F12.1, T28F3.5, T28F4.4, T28F4.6, taf-11.1, taf-4, taf-5, taf-6.1, taf-6.2, tag-10, tag-123, tag-18, tag-180, tag-266, tag-273, tag-290, tag-335, tag-342, tag-65, tag-68, tag-96, tag-97, tap-1, tasp-1, tat-3,
tat-5, tat-6, tatn-1, tax-6, tba-2, tba-4, tba-7, tba-8, tba-9, tbb-1, tbb-2, tbb-4, tbc-1, tbc-8, tbcd-1, tbh-1, tbx-11, tbx-2, tbx-34, tbx-37, tbx-38, tbx-43, tcab-1, tdpo-1, tdpt-1,
tebp-2, ten-1, test-1, tfg-1, tgn-38, tgt-2, thoc-1, thoc-2, thum-1, tiam-1, tif-1A, tig-2, timm-17B.1, timm-23, tin-9.1, tir-1, tkt-1, tlf-1, tln-1, tmc-1, tmc-2, tmed-10, tmem-120, tmem-131, tmem-135,
tmem-145, tmem-218, tmem-24, tmem-258, tmyb-1, toe-2, tofu-4, toh-1, tomm-40, tomm-70, tos-1, tost-1, tpan-1, tpp-2, tppp-1, tra-2, trap-1, trap-3, tre-1, tre-3, tre-5, trhr-1, tric-1B.1, tric-1B.2, trp-2,
trp-4, trpp-10, trpp-9, trr-1, trt-1, try-16, tsen-2, tsen-34, tsp-15, tsp-17, tsp-19, tspo-1, tsr-2, ttbk-2.1, ttc-39B, ttc-5, ttc-7, ttm-1, ttm-2, ttr-16, ttr-24, ttr-25, ttr-29, ttr-35, ttr-45,
ttr-46, ttr-51, ttr-52, ttr-53, ttr-55, ttr-57, ttr-58, ttr-7, ttx-3, ttx-7, tub-2, tufm-1, tufm-2, twk-1, twk-10, twk-14, twk-2, twk-20, twk-23, twk-24, twk-29, twk-32, twk-33, twk-43, twk-48,
twk-5, twk-6, txdc-12.1, txt-18, txt-4, txt-5, txt-7, tyr-2, tyra-3, ubc-21, ubc-3, ubc-7, ubh-3, ubxn-3, ucp-4, ucr-1, ucr-2.3, uev-2, ufc-1, ufd-3, ugt-18, ugt-35, ugt-38, ugt-4, ugt-47,
ugt-52, ugt-54, ugt-62, ugt-65, ugt-9, ule-3, ule-5, ulp-5, unc-1, unc-101, unc-103, unc-104, unc-108, unc-112, unc-119, unc-120, unc-122, unc-13, unc-16, unc-17, unc-18, unc-2, unc-22, unc-4, unc-42,
unc-44, unc-45, unc-49, unc-53, unc-54, unc-57, unc-58, unc-61, unc-63, unc-73, unc-76, unc-79, unc-83, unc-84, unc-98, upb-1, upp-1, uroc-1, usip-1, uso-1, usp-3, usp-50, usp28, utp-14, vab-10,
vab-15, vab-8, valv-1, vang-1, vap-1, vars-1, VC27A7L.1, vem-1, vep-2, ver-2, vha-20, vha-7, vhl-1, vhp-1, vit-4, vit-5, vit-6, VM106R.1, vmo-1, vpat-1, vps-13D, vps-20, vps-25, vps-32.2, vps-37,
vps-52, vps-72, vrp-1, VW02B12L.2, VY10G11R.1, VZK822L.2, W01A11.7, W01A8.8, W01B6.3, W01D2.3, W01F3.2, W01H2.2, W02B12.1, W02B12.13, W02D3.4, W02D7.11, W02D9.6, W02F12.2, W02G9.10, W02H5.10, W02H5.12, W02H5.16, W02H5.8, W03A5.1, W03A5.2,
W03B1.1, W03B1.3, W03C9.1, W03C9.2, W03C9.5, W03D2.9, W03D8.10, W03D8.5, W03D8.9, W03F11.4, W03F8.4, W03G11.4, W04A8.6, W04B5.3, W04B5.5, W04C9.4, W04C9.5, W04E12.9, W04G5.16, W04G5.4, W04H10.1, W04H10.6, W05B2.2, W05B2.7, W05F2.4,
W05F2.7, W05F2.8, W05H12.4, W05H9.4, W06A11.1, W06A7.2, W06A7.4, W06D11.3, W06D12.6, W06E11.1, W06F12.3, W06G6.20, W06G6.9, W07E11.1, W07E6.5, W07G1.1, W07G1.7, W07G4.5, W08E12.6, W08E12.7, W08E12.9, W08F4.11, W08F4.3, W09B6.4, W09B7.3,
W09C2.8, W09C3.1, W09C3.3, W09C3.8, W09D10.4, W09G12.10, W09G12.8, W09G3.6, W10C8.3, W10C8.4, W10C8.5, W10G11.17, W10G11.2, W10G11.4, W10G6.1, W10G6.6, wac-1.1, wago-11, wago-2, warf-1, wdfy-2, wdfy-3, wdr-4, wdr-48, wdr-5.3,
wdr-62, wht-2, wht-4, wht-7, wht-8, wip-1, wrt-10, wrt-2, wrt-3, wshc-5, wts-1, wwp-1, xbp-1, xbx-3, xbx-4, xbx-5, xol-1, xpb-1, xrep-4, Y102A11A.2, Y102A5C.2, Y102A5C.4, Y105C5A.1, Y105C5A.12, Y105C5A.1268,
Y105C5A.1272, Y105C5A.9, Y105C5B.1, Y105C5B.18, Y105E8A.2, Y105E8A.21, Y105E8B.11, Y106G6E.1, Y106G6G.1, Y106G6G.2, Y106G6H.6, Y10G11A.1, Y110A2AL.1, Y110A2AL.2, Y110A7A.7, Y113G7A.14, Y113G7A.16, Y116A8A.4, Y116A8A.6, Y116A8C.19, Y116A8C.24, Y116A8C.29, Y116A8C.33, Y116A8C.37, Y116A8C.38,
Y116A8C.43, Y116A8C.463, Y116A8C.467, Y116A8C.9, Y119C1B.1, Y11D7A.19, Y14H12A.2, Y16B4A.2, Y17G7B.23, Y17G7B.8, Y17G9B.11, Y17G9B.2, Y17G9B.8, Y18H1A.15, Y18H1A.4, Y19D10A.11, Y19D10A.16, Y19D10A.2, Y22D7AL.10, Y22D7AL.11, Y22D7AL.6, Y23B4A.1, Y23H5B.12, Y24D9A.5, Y24D9B.1,
Y25C1A.8, Y26E6A.3, Y26G10.1, Y27F2A.10, Y2H9A.4, Y32B12B.1, Y32B12B.2, Y32F6A.4, Y32F6B.1, Y32G9A.13, Y32G9A.3, Y32H12A.6, Y34D9A.8, Y37A1A.4, Y37D8A.16, Y37D8A.4, Y37D8A.6, Y37E11AL.3, Y37E11AL.4, Y37E11AL.5, Y37E11AL.9, Y37E3.19, Y37H2A.12, Y37H2A.13, Y37H2A.18,
Y37H2C.4, Y38A10A.2, Y38A10A.7, Y38E10A.14, Y38E10A.22, Y38E10A.24, Y38F2AR.12, Y38H6A.5, Y38H6C.13, Y38H6C.18, Y38H8A.1, Y38H8A.12, Y38H8A.7, Y39A1A.10, Y39A1A.18, Y39A1A.21, Y39A3A.2, Y39A3A.3, Y39A3CL.3, Y39A3CL.4, Y39A3CR.5, Y39B6A.1, Y39B6A.18, Y39B6A.25, Y39B6A.27,
Y39B6A.3, Y39B6A.30, Y39B6A.32, Y39B6A.34, Y39B6A.42, Y39B6A.69, Y39B6A.7, Y39C12A.9, Y39E4B.6, Y39F10A.3, Y39G10AL.1, Y39G10AR.11, Y39G10AR.32, Y39G8B.1, Y39G8B.9, Y40A1A.1, Y40B10A.4, Y40B10A.9, Y40B10B.1, Y40C7B.4, Y40H7A.10, Y40H7A.9, Y41C4A.11, Y41C4A.21, Y41C4A.7,
Y41D4A.4, Y41D4A.7, Y41D4B.17, Y41E3.7, Y41E3.8, Y41G9A.10, Y41G9A.5, Y42A5A.1, Y42H9AR.1, Y43B11AL.1, Y43B11AR.3, Y43C5B.2, Y43F11A.1, Y43F11A.4, Y43F8B.11, Y43F8B.14, Y43F8B.20, Y43F8C.15, Y43F8C.23, Y43F8C.3, Y43H11AL.1, Y44A6D.5, Y45F10A.7, Y45F10B.12, Y45F10C.6,
Y45F10D.16, Y45F3A.9, Y45G12C.16, Y45G12C.3, Y45G12C.4, Y46B2A.3, Y46C8AL.11, Y46G5A.14, Y46G5A.20, Y46G5A.29, Y46G5A.34, Y46G5A.38, Y46G5A.39, Y46H3A.5, Y47D3A.20, Y47D3A.32, Y47D3A.34, Y47G7B.2, Y47H10A.4, Y47H9C.1, Y47H9C.12, Y48A6C.4, Y48A6C.8, Y48C3A.18, Y48E1C.1,
Y48G10A.6, Y48G1A.2, Y48G1BL.5, Y48G1BL.6, Y48G1BM.9, Y48G1C.11, Y48G1C.12, Y48G1C.6, Y48G1C.8, Y48G8AL.12, Y48G8AL.13, Y48G8AL.7, Y48G9A.9, Y49E10.18, Y49E10.25, Y49F6B.2, Y49F6B.9, Y4C6A.1, Y4C6A.4, Y50D4B.1, Y50D4B.2, Y50D4B.4, Y50D7A.8, Y50E8A.10, Y50E8A.5,
Y50F7A.2, Y51A2B.4, Y51A2B.5, Y51A2B.6, Y51A2B.9, Y51A2D.13, Y51B9A.5, Y51B9A.6, Y51F10.3, Y51F10.4, Y51H4A.1, Y51H4A.5, Y51H4A.935, Y51H4A.937, Y51H4A.938, Y51H7BR.7, Y51H7C.10, Y51H7C.12, Y51H7C.15, Y51H7C.7, Y51H7C.8, Y52B11A.10, Y52B11A.19, Y52B11A.20, Y52B11A.8,
Y52B11B.1, Y52D5A.2, Y52E8A.2, Y52E8A.6, Y53C10A.10, Y53C12B.7, Y53F4B.14, Y53F4B.24, Y53F4B.5, Y53F4B.51, Y53F4B.62, Y54C5A.1, Y54E10A.13, Y54E2A.5, Y54E2A.7, Y54E2A.8, Y54E2A.9, Y54E5A.8, Y54E5B.2, Y54F10AL.1, Y54F10AM.11, Y54F10AM.8, Y54F10AR.1, Y54F10BM.12, Y54F10BM.20,
Y54G11A.4, Y54G2A.10, Y54G2A.28, Y54G2A.32, Y54G2A.40, Y54G2A.41, Y54G2A.44, Y54G2A.45, Y54G2A.48, Y54G9A.5, Y55B1AR.4, Y55B1BL.1, Y55D5A.2, Y55F3AM.21, Y55F3BR.6, Y55F3BR.7, Y55F3C.4, Y56A3A.16, Y56A3A.2, Y56A3A.33, Y56A3A.6, Y57A10A.29, Y57A10B.6, Y57A10C.8, Y57E12AL.2,
Y57E12B.4, Y57G11B.3, Y57G11B.5, Y57G11C.1131, Y57G11C.18, Y57G11C.20, Y57G11C.21, Y57G11C.30, Y57G11C.51, Y57G7A.11, Y58A7A.3, Y58A7A.5, Y59A8B.19, Y59A8B.24, Y59E9AL.36, Y59E9AR.10, Y59E9AR.7, Y59E9AR.8, Y59E9AR.9, Y59H11AM.4, Y60A3A.16, Y60A9.3, Y60C6A.2, Y61A9LA.1, Y61A9LA.10,
Y61A9LA.3, Y61A9LA.4, Y61A9LA.7, Y61B8A.6, Y62F5A.10, Y62F5A.9, Y62H9A.12, Y62H9A.8, Y65A5A.1, Y65B4A.7, Y65B4A.8, Y65B4BL.1, Y65B4BL.3, Y65B4BL.6, Y65B4BR.1, Y66A7A.4, Y66A7A.9, Y66C5A.1, Y66D12A.1, Y66D12A.6, Y67D8C.1, Y69A2AR.19, Y69A2AR.24, Y69A2AR.28, Y69A2AR.32,
Y69E1A.4, Y6B3B.1, Y6D1A.1, Y6E2A.4, Y6E2A.7, Y6G8.14, Y6G8.15, Y70C5A.2, Y71F9AL.10, Y71F9AL.11, Y71F9AL.12, Y71F9AL.2, Y71F9AL.7, Y71F9AL.9, Y71F9AM.8, Y71F9AR.2, Y71F9B.13, Y71F9B.14, Y71F9B.2, Y71G12B.13, Y71G12B.22, Y71G12B.23, Y71H2AM.12, Y73B3A.21, Y73B3A.3,
Y73B3A.4, Y73B6A.1, Y73B6A.2, Y73B6BL.14, Y73B6BL.37, Y73C8C.10, Y73C8C.4, Y73E7A.3, Y73E7A.5, Y73F8A.1159, Y73F8A.12, Y73F8A.13, Y73F8A.20, Y73F8A.23, Y73F8A.26, Y75B12B.1, Y75B7AR.1, Y75B7B.2, Y75B8A.13, Y75B8A.28, Y75B8A.31, Y75B8A.32, Y75B8A.34, Y75B8A.6, Y75D11A.1,
Y75D11A.6, Y76B12C.3, Y76B12C.4, Y77E11A.12, Y77E11A.7, Y79H2A.12, Y79H2A.2, Y7A5A.1, Y7A5A.13, Y7A5A.3, Y7A5A.7, Y82E9BL.19, Y82E9BR.1, Y82E9BR.14, Y82E9BR.18, Y82E9BR.20, Y82E9BR.3, Y82E9BR.5, Y82E9BR.8, Y82E9BR.9, Y87G2A.13, Y8A9A.2, Y8A9A.3, Y8A9A.4, Y92H12A.2,
Y92H12A.5, Y92H12BR.7, Y94H6A.2, Y94H6A.3, Y94H6A.7, Y95B8A.4, Y95D11A.3, Y97E10AR.6, Y9C12A.1, Y9C9A.13, Y9D1A.2, yif-1, ymel-1, ZC132.2, ZC15.1, ZC15.3, ZC155.4, ZC190.2, ZC190.8, ZC190.9, ZC204.14, ZC21.10, ZC21.6, ZC239.17, ZC239.22,
ZC239.3, ZC262.2, ZC262.5, ZC317.1, ZC317.7, ZC374.2, ZC376.8, ZC395.4, ZC395.5, ZC404.1, ZC404.16, ZC404.2, ZC412.4, ZC443.3, ZC443.4, ZC449.2, ZC449.8, ZC487.1, ZC487.2, ZC506.1, ZC513.1, ZC8.6, zer-1, zfh-2, zfp-1,
zfp-2, zhit-2, zhit-3, zhp-3, zig-5, zig-8, zig-9, zip-1, zipt-1, zipt-11, zipt-16, zipt-2.1, zipt-3, zipt-9, ZK1010.2, ZK1010.5, ZK1010.6, ZK1010.8, ZK1037.6, ZK1053.2, ZK1055.5, ZK1067.3, ZK112.3, ZK112.4, ZK1128.3,
ZK1225.1, ZK1225.4, ZK1236.5, ZK1240.11, ZK1248.17, ZK1248.5, ZK1290.1, ZK1290.11, ZK1290.14, ZK1290.5, ZK1307.3, ZK1307.4, ZK1307.7, ZK1307.8, ZK1307.9, ZK1320.11, ZK1320.5, ZK1320.7, ZK1320.9, ZK1321.4, ZK180.5, ZK180.6, ZK185.1, ZK185.4, ZK218.3,
ZK218.4, ZK228.13, ZK262.4, ZK265.7, ZK287.1, ZK328.6, ZK353.5, ZK354.2, ZK354.9, ZK355.3, ZK380.2, ZK380.4, ZK39.10, ZK402.1, ZK418.11, ZK418.13, ZK418.6, ZK470.6, ZK484.6, ZK484.7, ZK507.3, ZK546.7, ZK550.6, ZK593.2, ZK616.2,
ZK616.5, ZK632.11, ZK632.4, ZK637.12, ZK637.14, ZK637.15, ZK643.6, ZK643.7, ZK662.6, ZK666.14, ZK666.2, ZK666.8, ZK673.2, ZK675.4, ZK682.7, ZK686.5, ZK688.1, ZK688.5, ZK688.7, ZK697.1, ZK697.8, ZK721.3, ZK742.4, ZK809.9, ZK813.4,
ZK813.5, ZK813.6, ZK822.1, ZK829.7, ZK849.1, ZK856.14, ZK856.5, ZK858.6, ZK892.4, ZK892.6, ZK899.1, ZK899.6, ZK909.7, ZK930.5, ZK945.4, ZK945.6, zmp-3, znf-207, znf-593, znf-598, znf-622, znf-706, ztf-1, ztf-11, ztf-27,
ztf-30, ztf-6, ztf-7, ztf-8, zyg-1, zyg-11, zyg-8, zzz-1
